GO term: RNA polymerase II core complex assembly
Species: Dictyostelium discoideum
Database: Gene Ontology annotations
Description: The aggregation, arrangement and bonding together of a set of components to form the eukaryotic RNA polymerase II core complex.
Identifier: GO:1990114
Synonyms: DNA-directed RNA polymerase II, core complex assembly
Parent terms: is a protein-containing complex assembly
Aspect: biological process
Evidence codes: IBA biological aspect of ancestor; ISS sequence or structural similarity

Genes annotated directly (2):
- gtf2b (transcription initiation factor IIB): involved in, ISS
- pfdn5 (prefoldin alpha-like domain containing protein): involved in, IBA
